Gene set: trh
Species: Homo sapiens
Database: Harmonizome dataset GeneRIF Biological Term Annotations
Description: thyrotropin-releasing hormone. This gene encodes a member of the thyrotropin-releasing hormone family. Cleavage of the encoded proprotein releases mature thyrotropin-releasing hormone, which is a tripeptide hypothalamic regulatory hormone. The human proprotein contains six thyrotropin-releasing hormone tripeptides. Thyrotropin-releasing hormone is involved in the regulation and release of thyroid-stimulating hormone, as well as prolactin. Deficiency of this hormone has been associated with hypothalamic hypothyroidism. [provided by RefSeq, May 2013] (NCBI Entrez Gene Database, 7200)
Set type: biological term
Association: gene-biological term associations from literature-supported statements describing functions of genes
Measurement: association by literature curation

Genes (11):
AIP, DRD3, GNRH1, KCNH2, KCNK3, KCNK9, SLC15A1, TAC1, THRB, TRH, TRHR
